MP_ABNORMAL_IGG2_LEVEL
Mus musculus, MSigDB 2026.2.Mm, Mammalian Phenotype Ontology

deviation from the normal levels of the total immunoglobulin class G2 level

Exact source: MP:0013802

Members (189):
Abcb1a, Adgrg3, Aicda, Ash1l, Atf3, Atm, Avpr1a, B3gnt5, Bach2, Bank1, Batf, Bcl3, Bcl6, Btla, Btn2a2, Cabin1, Card11, Ccr1, Ccr7, Cd180, Cd19, Cd207, Cd209a, Cd209b, Cd22,
Cd274, Cd28, Cd36, Cd40, Cd40lg, Cd69, Cd79a, Cd83, Ch25h, Clec4a2, Cr2, Crtc1, Cxcl10, Cyld, Dhrs4, Dlk1, Dll1, Dusp4, Efhd2, Ercc6l2, Fas, Fasl, Fcer1g, Fcer2a, Fcgr2b,
Flg, Fnip1, Fpr2, Ftx, Fyn, Gapt, Gcnt3, Gimap5, Glt8d2, Gpr15lg, Hax1, Hoxc4, Hsd17b11, Hsd17b14, Icos, Icosl, Ifnar2, Ifng, Ifngr1, Igha, Ighd, Ighg1, Ighg2c, Ighm, Igll1,
Ikzf3, Il10, Il13, Il13ra2, Il17a, Il17f, Il2, Il21r, Il23a, Il25, Il2ra, Il4, Il4ra, Il6, Il6st, Inpp5d, Irf2, Itfg2, Itpkb, Jak1, Klra8, Lax1, Lck, Lgals2, Lig4,
Lrrc8a, Lta, Ltb, Ly86, Lyn, Map3k14, Map3k8, Map4k3, Mavs, Mbl1, Mgat5b, Mir150, Mybl1, Myd88, Mysm1, Nedd4, Nfatc1, Nfkb2, Nfkbia, Niban3, Nipal3, Nlrp6, Nos2, Npy1r, Nudcd3,
Pax5, Pdcd1, Pdcd1lg2, Pik3ap1, Pik3cd, Pkn1, Pld4, Pou2af1, Pstpip2, Ptgs2, Ptpn22, Ptprc, Pvr, Pycard, Rasgrp3, Rbm4, Rcan1, Rel, Retnlb, Rftn1, Rgs13, Rif1, Ripk2, Rnf168, Rnf8,
Ro60, Sash3, Sh2d1a, Sh2d3c, Siglecg, Skap2, Smc6, Spib, Sppl2a, Stat6, Syk, Sytl1, Tank, Tarm1, Tcirg1, Ticam1, Timd4, Tlr7, Tlr8, Tmem234, Tnf, Tnfaip8l2, Tnfrsf13c, Tnfrsf21, Tnfrsf9,
Tnfsf10, Tnfsf13, Tnfsf15, Tnip1, Traf3ip2, Tyk2, Tyrobp, Unc93b1, Vav1, Vav2, Zap70, Zc3h12a, Zfp574, Zscan10
